Gene list: Hereditary sensory neuropathy-deafness-dementia syndrome ORPHA:456318
Species: Homo sapiens
Database: Enrichr library Orphanet Augmented 2021
Set type: genes associated with a disease
Resource: http://www.orphadata.org/

Genes (101):
CDC6 PLK4 CCNF GTSE1 ESPL1 MCM10 ERCC6L CKAP2L CENPE CLSPN SMC1A DDX12P E2F1 KIF23 AURKB KIFC1 TTF2 CENPF DTL KIF2C PFAS CDC45 PRR11 RRM2 GINS1
HASPIN EME1 ARHGAP11A KIF14 MCM3 FOXM1 KNTC1 TACC3 TIMELESS SHCBP1 MCM7 LIG1 POLD1 UHRF1 TPX2 FANCI SPAG5 WDR76 POLE PRC1 CIP2A EZH2 KIF18B CHAF1A NCAPH
RAD51 MCM2 NCAPG RNASEH2A INCENP POLA2 TONSL STIL DNMT1 MKI67 NCAPD3 ATAD2 HELLS BUB1B NSD2 KIF11 BLM SGO1 MCM6 NDC80 TROAP NCAPD2 CHEK1 FANCA NUF2
GINS4 TICRR MYBL2 POLQ KIF15 RAD54L CAD ORC1 RFWD3 MCM5 SMC4 CDT1 EXO1 WDR62 BRCA1 NUSAP1 CDCA5 FBXO5 NCAPG2 FANCD2 BUB1 CDCA8 HJURP MCM4 PLK1
TCOF1
